microRNA set: epoxygenase P450 pathway
Species: Homo sapiens
Database: miEAA, miRPathDB GO Biological process mature

microRNAs (1):
hsa-miR-29a-3p
